Organism: Canis lupus familiaris
Source: Gene Ontology annotations
Aspect: biological process
Evidence codes: IBA biological aspect of ancestor; IEA electronic annotation

Genes annotated directly (4):
- ALOX5 (arachidonate 5-lipoxygenase): involved in, IEA
- LOC119881359 (nuclear pore-associated protein 1-like): involved in, IBA; IEA
- S100A9 (S100 calcium binding protein A9): involved in, IEA
- A0A8I3N5L4: involved in, IEA

Further genes annotated to more specific terms (2):
- FFAR2 (free fatty acid receptor 2)
- SLAMF8 (SLAM family member 8)

GO term: leukocyte migration involved in inflammatory response
The movement of a leukocyte within or between different tissues and organs of the body contributing to an inflammatory response.
Identifier: GO:0002523
Parent terms: is a leukocyte migration; part of inflammatory response
Child terms with annotated genes: leukocyte chemotaxis involved in inflammatory response (3)
